GOCC_PEPTIDASE_INHIBITOR_COMPLEX
Homo sapiens, MSigDB 2026.2.Hs, GO cellular component

peptidase inhibitor complex

Exact source: GO:1904090

Members (15):
CARD16, CASP1, CASP7, CSTA, CTSB, KLK8, MMP2, PLAT, PLAU, SERPINA5, SERPINB6, SERPINE1, TIMP2, VTN, XIAP
